Set: Naive IL7R+ T Cell Bile Duct Human
Species: Homo sapiens
Database: Enrichr library CellMarker 2024
Set type: marker genes of a cell type
Resource: http://bio-bigdata.hrbmu.edu.cn/CellMarker/

Genes (9):
CD40LG, CD69, CD8A, CD8B, GZMA, GZMH, GZMK, IFNG, IL9R
